# 15026349-Table1a

Organism: Homo sapiens
Source: Harmonizome dataset GeneSigDB Published Gene Signatures
Set type: PubMedID
Association: gene-PubMedID associations by PubMedID of publication reporting gene signature
Measurement: association by data aggregation

Genes (30):
- ABCF2 (ATP binding cassette subfamily F member 2)
- AMACR (alpha-methylacyl-CoA racemase)
- APOE (apolipoprotein E)
- ATF3 (activating transcription factor 3)
- CCL20 (C-C motif chemokine ligand 20)
- CLN8 (CLN8 transmembrane ER and ERGIC protein)
- CXCL8 (C-X-C motif chemokine ligand 8)
- DKK1 (dickkopf Wnt signaling pathway inhibitor 1)
- DUSP6 (dual specificity phosphatase 6)
- EDN1 (endothelin 1)
- ENC1 (ectodermal-neural cortex 1)
- FZD7 (frizzled class receptor 7)
- GADD45A (growth arrest and DNA damage inducible alpha)
- GADD45B (growth arrest and DNA damage inducible beta)
- GBX2 (gastrulation brain homeobox 2)
- H2AJ (H2A.J histone)
- HOXA11 (homeobox A11)
- HOXC13 (homeobox C13)
- IER5 (immediate early response 5)
- LHX6 (LIM homeobox 6)
- MAFF (MAF bZIP transcription factor F)
- OSR2 (odd-skipped related transciption factor 2)
- PI3 (peptidase inhibitor 3)
- PTGER4 (prostaglandin E receptor 4)
- SIRT4 (sirtuin 4)
- SPRY2 (sprouty RTK signaling antagonist 2)
- STX11 (syntaxin 11)
- THBD (thrombomodulin)
- TRO (trophinin)
- TUBB (tubulin beta class I)

Study: PMID:15026349
Link: http://genesigdb.org/genesigdb/signaturedetail.jsp?signatureId=15026349-Table1a
